Organism: Homo sapiens
Source: GenCC gene-disease validity submissions

Genes (1):
- DCHS1 (dachsous cadherin-related 1): supportive (autosomal dominant, Orphanet) PMID:26258302

Disease: familial mitral valve prolapse
Identifier: MONDO:0008004
